GO term: biological process involved in symbiotic interaction
Species: Homo sapiens
Database: Gene Ontology annotations
Description: A process carried out by gene products in an organism that enable the organism to engage in a symbiotic relationship, a more or less intimate association, with another organism. The various forms of symbiosis include parasitism, in which the association is disadvantageous or destructive to one of the organisms; mutualism, in which the association is advantageous, or often necessary to one or both and not harmful to either; and commensalism, in which one member of the association benefits while the other is not affected. However, mutualism, parasitism, and commensalism are often not discrete categories of interactions and should rather be perceived as a continuum of interaction ranging from parasitism to mutualism. In fact, the direction of a symbiotic interaction can change during the lifetime of the symbionts due to developmental changes as well as changes in the biotic/abiotic environment in which the interaction occurs. Microscopic symbionts are often referred to as endosymbionts.
Identifier: GO:0044403
Parent terms: is a biological process involved in interspecies interaction between organisms
Child terms with annotated genes: biological process involved in interaction with host (103); biological process involved in interaction with symbiont (5); intracellular transport of virus (5)
Aspect: biological process
Evidence codes: TAS traceable author statement

Genes annotated directly (1):
- FURIN (furin, paired basic amino acid cleaving enzyme): involved in, TAS

Further genes annotated to more specific terms (110):
ACE2 AGTR1 ARL8B AVP AVPR1B AXL BSG CAV1 CAV2 CBL CCR5 CD209 CD4 CD55 CD81 CHMP1A CHMP1B CHMP2A CHMP2B CHMP3 CHMP4A CHMP4B CHMP4BP1 CHMP4C CHMP5
CHMP6 CHMP7 CLDN1 CLDN6 CLDN9 CLEC4G CLEC4M CLEC5A CR2 CTSB CTSL CXCR4 CYSRT1 DAG1 DDB1 DPP4 DYNLT1 EPS15 FN1 GAS6 GPR15 GRK2 HAVCR1 HSP90AB1 HSPD1
HYAL2 ICAM1 IFIT1 ILF3 INHBB INSR ITCH ITGAV ITGB3 JPT2 KPNA2 KPNA6 LRP1 LRP4 LRRC15 MYH10 MYH9 NECTIN1 NECTIN2 NECTIN3 NECTIN4 NMT2 NPC1 NRP1 PC
PHB1 PIKFYVE PLG PLSCR1 PPIA PPID PVR RAB7A RNASEK SCARB1 SIGLEC1 SIVA1 SLAMF1 SLC20A2 SLC3A2 SLC7A1 SMPD1 SRC TMPRSS2 TPCN1 TPCN2 TSG101 TYRO3 VAMP8 VAPA
VAPB VLDLR VPS37B VPS4A VPS4B WWP1 WWP2 XPR1 ZNF502 ZNF639
